microRNA set: negative regulation of transmission of nerve impulse (GO:0051970)
Species: Mus musculus
Database: miEAA, GO Annotations indirect mature

microRNAs (1):
- mmu-miR-5098
